# EF1

Organism: Caenorhabditis elegans
Source: WormBase anatomy annotations

Genes expressed here: WBPaper00050266 (4):
unc-46, unc-47, snf-11, unc-25

Identifier: WBbt:0007838
Parent terms: is a EF neuron
